# GOBP_PHOSPHOLIPASE_C_PROTEIN_KINASE_C_SIGNAL_TRANSDUCTION

Organism: Mus musculus
Source: MSigDB 2026.2.Mm, GO biological process

phospholipase C/protein kinase C signal transduction

Members (17):
Prkch Ccl21a Ccl19 Abl1 Prkcd Ccr7 Plcd1 Edn1 Ccl21b Ptger1 Dgkd Dgkg Dgkh Csrp3 Ankrd1 Adra1a Arhgap6

Exact source: GO:0141212
